POU3F2 (POU class 3 homeobox 2)
Homo sapiens, ChEA3 tissue library, muscle

Content: genes co-expressed with the factor in samples of this tissue

Co-expressed genes (300):
POU3F3, ZIC5, BARHL2, NKX2-8, HOXD13, CRYGD, RP5-862P8.2, SP8, SFTA3, ZIC2, DMBX1, EXO1, CKMT1B, FOXG1, PDX1, RADX, RPS2, NKX2-4, MAP7D2, MNX1, RBM11, SPDYC, RFC5, CDC7, NKX2-2,
ANKRD34B, FOXB1, SLAIN1, FANCI, NMU, FANCD2, BLM, PRDM13, H2BW1, RNF138, CKMT1A, CDC25A, MAGEB2, ALG6, EN2, SCML2, IRS4, HAUS6, RP6-24A23.6, FOXC1, RFC3, NKX2-1, HMX2, DLX4, LBR,
NCAPG2, KLRG2, DHFR, NOVA2, USP1, GLA, SLC35B4, RNASEH2A, RAB6D, ASF1B, NUP205, DIS3, FANCA, PLAC1, DTL, CALCB, BEND4, NCAPD3, RP11-819M15.2, GPR180, PARP1, PYGL, HMGN2, CDT1, CDC45,
RRP1B, ERCC6L, NUP62CL, CDC6, TICRR, RPS4X, BEX5, BORA, CAMKV, TP73, GLB1L2, GFI1, CBY2, MAPK8IP2, E2F2, CSNK1E, ZWINT, AC007919.18, DCLRE1A, AP000936.1, PCNA, KRT222, RP11-746P2.3, RUMY4, NKRF,
GSTM3P1, FOXRED2, TIMELESS, NKX1-2, GINS1, MCM4, MZT1, MCM2, CARMIL3, IQGAP3, NUP210, UTF1, PAX9, NEMP1, CRYGFP, LRCH2, FMR1, NUP133, HPRT1, MYT1, RDM1, RAD54L, NEIL3, ERO1B, ZBTB33,
MAGEB18, BRCA1, MAD2L1, MCM10, PRC1, CDK2, RNF40, PRELID1P1, CNOT6, MYBL2, AGK, TMEM106C, HOXD10, CCSAP, SF3B3, E2F6P4, SMC1A, ONECUT2, FEN1, HELLS, RAD51AP1, ESPL1, KNTC1, CASP2, NCAPH,
XRCC6, HACD3, RUMY1, RRM2P3, CD19, HDAC1, RFWD3, RECQL4, EME1, SLC27A2, FBXO5, POLA2, MCM3, HMX1, HMGN2P31, SFXN1, MIS18A, PRSS16, FOXI3, CNPY1, YWHAE, DUSP9, DEPDC1, SYNGR4, NUSAP1,
DONSON, DARS2, CDK1, SNRPB, SMIM45, ZFHX3, RRM1, AC091654.7, ARHGEF39, SUZ12, BARX2, RHBDL3, CDCA5, NUP160, BRIP1, ZIC3, PMAIP1, HEY1, TUBA1B, HMGN1, HMGN2P6, CCT4, GPRIN1, INTS14, SRP9,
FAM199X, LIG1, SDE2, SASS6, CENPU, RUMY2, GPRASP2, TROAP, INTS7, DDX12P, IFT56, PHF6, PABIR2, TUBBP5, RFC2, DSN1, LMX1B, RBBP7, CENPI, MSH6, YARS1, CBS, SP9, GRID2IP, FANCG,
NEK2, RP11-889L3.4, PKMYT1, RP11-423H2.1, COCH, AD000091.3, CENPM, LARGE2, RPL7L1, PRR14, BIRC5, ELP1, NUP155, EEF2, BCOR, SRSF1, ACAD11, KIF11, FOXM1, SMC4, GLO1, NDC1, SCML1, GMNN, SEPTIN3,
ESX1, PRSS30P, HMGN1P35, ZCCHC12, FOXB2, RPL4, TCF19, MRE11, PPP1R8, RPL36A, MAP7, PHGDH, MOSPD1, CCNE2, TMPO, HASPIN, MAGT1, RBBP4, MTFR2, CKAP2, PACC1, UPF3B, VHL, GART, FIGNL1,
RBBP8, DMC1, JPT2, TOP2A, CSE1L, POLE2, TTF2, COL6A4P1, KIF4A, MCM5, MSH2, DNA2, PAQR3, DDX11, CENPH, RP11-599J14.2, NHLH2, NUF2, EMX1, RFC4, EEF1G, GMCL1, LRP11, MTA2, HNRNPA1
